Set: MP_DECREASED_PANCREATIC_DELTA_CELL_NUMBER
Species: Mus musculus
Database: MSigDB 2026.2.Mm, Mammalian Phenotype Ontology
Description: reduced number of the cells found in the pancreas that secrete somatostatin
Exact source: MP:0009181

Members (8):
- Glis3 (GLIS family zinc finger 3)
- Insm1 (insulinoma-associated 1)
- Mnx1 (motor neuron and pancreas homeobox 1)
- Neurod1 (neurogenic differentiation 1)
- Onecut1 (one cut domain, family member 1)
- Pax4 (paired box 4)
- Sox9 (SRY (sex determining region Y)-box 9)
- Zfp800 (zinc finger protein 800)
